phosphatidylinositol acyl-chain remodeling
Dictyostelium discoideum, Gene Ontology annotations

Remodeling the acyl chains of phosphatidylinositol, through sequential deacylation and re-acylation reactions, to generate phosphatidylinositol containing different types of fatty acid acyl chains.

Identifier: GO:0036149
Synonyms: phosphatidylinositol acyl-chain remodelling
Parent terms: is a phosphatidylinositol metabolic process
Aspect: biological process
Evidence codes: IBA biological aspect of ancestor

Genes annotated directly (2):
- DDB_G0269848 (hypothetical protein): involved in, IBA
- DDB_G0288523 (hypothetical protein): involved in, IBA
